Organism: Homo sapiens
Source: miEAA, GO Annotations indirect mature

microRNAs (178):
hsa-let-7a-5p, hsa-let-7b-5p, hsa-let-7c-5p, hsa-let-7d-5p, hsa-let-7e-5p, hsa-let-7f-5p, hsa-let-7g-5p, hsa-let-7i-5p, hsa-miR-1-3p, hsa-miR-101-3p, hsa-miR-101-5p, hsa-miR-105-5p, hsa-miR-1229-3p, hsa-miR-122b-5p, hsa-miR-124-3p, hsa-miR-1247-5p, hsa-miR-1249-5p, hsa-miR-125b-5p, hsa-miR-1270, hsa-miR-1304-3p, hsa-miR-130b-5p, hsa-miR-1321, hsa-miR-1323, hsa-miR-136-5p, hsa-miR-138-5p,
hsa-miR-140-5p, hsa-miR-142-3p, hsa-miR-145-5p, hsa-miR-155-5p, hsa-miR-15a-5p, hsa-miR-15b-5p, hsa-miR-16-5p, hsa-miR-1827, hsa-miR-183-5p, hsa-miR-18a-3p, hsa-miR-1909-3p, hsa-miR-1910-3p, hsa-miR-195-5p, hsa-miR-196a-5p, hsa-miR-199a-5p, hsa-miR-206, hsa-miR-20b-3p, hsa-miR-219a-2-3p, hsa-miR-222-3p, hsa-miR-23a-5p, hsa-miR-23b-5p, hsa-miR-2682-3p, hsa-miR-26b-5p, hsa-miR-29a-3p, hsa-miR-30a-5p,
hsa-miR-3137, hsa-miR-3149, hsa-miR-3150b-3p, hsa-miR-3167, hsa-miR-3190-5p, hsa-miR-3194-3p, hsa-miR-320a-3p, hsa-miR-320b, hsa-miR-324-5p, hsa-miR-329-3p, hsa-miR-335-5p, hsa-miR-338-5p, hsa-miR-34a-5p, hsa-miR-3606-3p, hsa-miR-3612, hsa-miR-362-3p, hsa-miR-3664-3p, hsa-miR-3681-5p, hsa-miR-3686, hsa-miR-3714, hsa-miR-3910, hsa-miR-3926, hsa-miR-3940-3p, hsa-miR-3940-5p, hsa-miR-423-5p,
hsa-miR-4252, hsa-miR-4270, hsa-miR-4276, hsa-miR-4421, hsa-miR-4441, hsa-miR-4458, hsa-miR-4460, hsa-miR-4484, hsa-miR-4500, hsa-miR-4507, hsa-miR-4510, hsa-miR-4649-3p, hsa-miR-4652-3p, hsa-miR-4683, hsa-miR-4689, hsa-miR-4691-5p, hsa-miR-4695-5p, hsa-miR-4700-3p, hsa-miR-4709-5p, hsa-miR-4722-5p, hsa-miR-4727-3p, hsa-miR-4732-5p, hsa-miR-4739, hsa-miR-4743-3p, hsa-miR-4756-5p,
hsa-miR-4772-3p, hsa-miR-4779, hsa-miR-4784, hsa-miR-4793-3p, hsa-miR-4793-5p, hsa-miR-484, hsa-miR-495-3p, hsa-miR-5001-3p, hsa-miR-5003-5p, hsa-miR-5007-5p, hsa-miR-506-3p, hsa-miR-508-5p, hsa-miR-5089-5p, hsa-miR-510-5p, hsa-miR-512-5p, hsa-miR-513a-3p, hsa-miR-513c-3p, hsa-miR-515-5p, hsa-miR-5190, hsa-miR-5196-3p, hsa-miR-519e-5p, hsa-miR-524-5p, hsa-miR-545-5p, hsa-miR-548an, hsa-miR-548o-3p,
hsa-miR-548s, hsa-miR-5582-5p, hsa-miR-559, hsa-miR-5691, hsa-miR-5699-3p, hsa-miR-592, hsa-miR-6127, hsa-miR-6129, hsa-miR-6130, hsa-miR-6132, hsa-miR-6133, hsa-miR-615-3p, hsa-miR-620, hsa-miR-635, hsa-miR-650, hsa-miR-6504-3p, hsa-miR-6511a-5p, hsa-miR-6511b-5p, hsa-miR-6512-3p, hsa-miR-656-5p, hsa-miR-661, hsa-miR-6720-5p, hsa-miR-6722-3p, hsa-miR-6748-3p, hsa-miR-6754-5p,
hsa-miR-6768-3p, hsa-miR-6774-5p, hsa-miR-6781-3p, hsa-miR-6792-3p, hsa-miR-6797-5p, hsa-miR-6799-5p, hsa-miR-6805-3p, hsa-miR-6808-5p, hsa-miR-6811-5p, hsa-miR-6832-5p, hsa-miR-6836-5p, hsa-miR-6839-3p, hsa-miR-6849-3p, hsa-miR-6849-5p, hsa-miR-6858-5p, hsa-miR-6884-3p, hsa-miR-6890-3p, hsa-miR-6893-5p, hsa-miR-7151-3p, hsa-miR-765, hsa-miR-766-3p, hsa-miR-7703, hsa-miR-8065, hsa-miR-8485, hsa-miR-876-5p,
hsa-miR-877-3p, hsa-miR-940, hsa-miR-98-5p

microRNA set: morphogenesis of an epithelium (GO:0002009)
